Disease: Camptocormia
Species: Rattus norvegicus
Database: Rat Genome Database disease ontology annotations
Identifier: DOID:9004493
Synonyms: Bent spine; Bent Spine Syndrome; Camptocormism
Parent terms: is a spinal muscular atrophy; is a Spinal Curvatures; is a Axial Myopathy, Late-Onset
Evidence codes: ISO sequence orthology

Genes annotated directly (3):
- Polg (DNA polymerase gamma, catalytic subunit): ISO from ClinVar PMID:16621917
- Rrm2b (ribonucleotide reductase regulatory TP53 inducible subunit M2B): ISO from ClinVar PMID:17486094
- Gdf3 (growth differentiation factor 3): ISO from CTD PMID:22613031
